Organism: Macaca mulatta
Source: Gene Ontology annotations
Aspect: cellular component
Evidence codes: IEA electronic annotation

Genes annotated directly: part of, IEA (8):
PSMC5, PSMD11, PSMD12, PSMD13, PSMD2, PSMD3, PSMD7, PSMD8

Further genes annotated to more specific terms (15):
F7HHF9, PSMC3, PSMC6, PSMD1, PSMD4, PSMD5, PSMC4, SEM1, PSMC2, PSMD10, PSMD6, PSMD14, F7ALC4, PSMD9, PSMC1

GO term: proteasome regulatory particle
A multisubunit complex, which caps one or both ends of the proteasome core complex. This complex recognizes and unfolds ubiquitinated proteins, and translocates them to the proteasome core complex.
Identifier: GO:0005838
Synonyms: PA700-dependent proteasome activator
Parent terms: is a protein-containing complex; part of proteasome accessory complex
Child terms with annotated genes: proteasome regulatory particle, base subcomplex (14); proteasome regulatory particle, lid subcomplex (7)
